# gga-miR-3530-5p

Organism: Gallus gallus
Source: miRDB v6.0
Method: targets predicted by MirTarget, scored from 50 to 100; a score above 80 is most likely real

Predicted targets, score 80 to 90 (67):
- AASS (aminoadipate-semialdehyde synthase)
- ABCG5 (ATP binding cassette subfamily G member 5)
- AGTR1 (angiotensin II receptor type 1)
- AQP4 (aquaporin 4)
- ARMC4 (armadillo repeat containing 4)
- ARRDC2 (arrestin domain containing 2)
- ASXL2 (additional sex combs like 2, transcriptional regulator)
- ATAD5 (ATPase family, AAA domain containing 5)
- ATXN1L (ataxin 1 like)
- AUTS2 (activator of transcription and developmental regulator AUTS2)
- BCL2L14 (BCL2 like 14)
- C3orf18 (C3orf18 homolog)
- C6orf106 (C6orf106 homolog)
- CD44 (CD44 molecule)
- CEP44 (centrosomal protein 44)
- CLOCK (clock circadian regulator)
- CMKLR1 (chemerin chemokine-like receptor 1)
- CNOT6L (CCR4-NOT transcription complex subunit 6 like)
- CREBL2 (cAMP responsive element binding protein like 2)
- CSNK1A1 (casein kinase 1 alpha 1)
- DEF6 (DEF6, guanine nucleotide exchange factor)
- DENND5A (DENN domain containing 5A)
- DOLPP1 (dolichyldiphosphatase 1)
- EIF4G3 (eukaryotic translation initiation factor 4 gamma 3)
- ENC1 (ectodermal-neural cortex 1)
- F5 (coagulation factor V)
- FBXO21 (F-box protein 21)
- FGFR3 (fibroblast growth factor receptor 3)
- GPR12 (G protein-coupled receptor 12)
- GRID1 (glutamate ionotropic receptor delta type subunit 1)
- HAPSTR1 (HUWE1 associated protein modifying stress responses)
- IFT70A (intraflagellar transport 70A)
- LOC421690 (vacuolar protein 8-like)
- LYG4 (lysozyme g4)
- MAGI2 (membrane associated guanylate kinase, WW and PDZ domain containing 2)
- MAP2 (microtubule associated protein 2)
- MARCHF4 (membrane associated ring-CH-type finger 4)
- MDM2 (MDM2 proto-oncogene)
- MEGF11 (multiple EGF like domains 11)
- NENF (neudesin neurotrophic factor)
- NF1 (neurofibromin 1)
- NMT2 (N-myristoyltransferase 2)
- OPRM1 (opioid receptor mu 1)
- PDCD11 (programmed cell death 11)
- PHETA2 (PH domain containing endocytic trafficking adaptor 2)
- PPM1L (protein phosphatase, Mg2+/Mn2+ dependent 1L)
- PPP2R5E (protein phosphatase 2 regulatory subunit B'epsilon)
- PRRC1 (proline rich coiled-coil 1)
- PTCHD3 (patched domain containing 3)
- RBPJL (recombination signal binding protein for immunoglobulin kappa J region like)
- RSU1 (Ras suppressor protein 1)
- SAMD8 (sterile alpha motif domain containing 8)
- SMG5 (SMG5, nonsense mediated mRNA decay factor)
- SOCS1 (suppressor of cytokine signaling 1)
- ST6GAL1 (ST6 beta-galactoside alpha-2,6-sialyltransferase 1)
- STK4 (serine/threonine kinase 4)
- SYT13 (synaptotagmin 13)
- TBPL1 (TATA-box binding protein like 1)
- TCP11 (t-complex 11)
- TENT5A (terminal nucleotidyltransferase 5A)
- TERF2IP (TERF2 interacting protein)
- TEX9 (testis expressed 9)
- TP53I3 (tumor protein p53 inducible protein 3)
- TTI2 (TELO2 interacting protein 2)
- UCK1 (uridine-cytidine kinase 1)
- UPRT (uracil phosphoribosyltransferase homolog)
- WIPI2 (WD repeat domain, phosphoinositide interacting 2)

Predicted targets, score 90 to 100 (23):
ATG4B BCAT1 BCL9 CAPN8 DHTKD1 DIAPH2 EIF4ENIF1 GABPA KBTBD11 KIF3B LNPEP MAP4 MAPRE1 MKX MYBPC3 NALCN PLEKHD1 PPIP5K1 REEP1 SAP30BP SLC35B4 SRI TNFSF10

Transcript models since retired from RefSeq, score 80 or more (36):
XM_001232477, XM_004938330, XM_004939641, XM_004943989, XM_004948726, XM_015276539, XM_015277612, XM_015279475, XM_015279877, XM_015280478, XM_015280479, XM_015281665, XM_015285719, XM_015287588, XM_015287892, XM_015292149, XM_015292150, XM_015292151, XM_015292152, XM_015292153, XM_015292235, XM_015292237, XM_015292238, XM_015292240, XM_015292241,
XM_015292751, XM_015292778, XM_015293332, XM_015296187, XM_015296363, XM_015298319, XM_015299146, XM_415449, XM_417330, XM_421181, XM_425297
